GO term: aromatic-amino-acid:2-oxoglutarate transaminase activity
Species: Candida tropicalis MYA-3404
Database: Gene Ontology annotations
Description: Catalysis of the reaction: an L-alpha aromatic amino acid + 2-oxoglutarate = an aromatic oxo acid + L-glutamate.
Identifier: GO:0008793
Synonyms: aromatic amino acid aminotransferase activity; aromatic amino acid transferase activity; aromatic aminotransferase activity; aromatic-amino-acid:2-oxoglutarate aminotransferase activity
Parent terms: is a amino acid transaminase activity
Aspect: molecular function
Evidence codes: IEA electronic annotation

Genes annotated directly (2):
- ARO8 (bifunctional 2-aminoadipate transaminase/aromatic-amino-acid:2-oxoglutarate transaminase): enables, IEA
- ARO9 (aromatic-amino-acid:2-oxoglutarate transaminase): enables, IEA
